microRNA set: Myocardial ischemia
Species: Homo sapiens
Database: miEAA, MNDR precursor

microRNAs (416):
hsa-mir-874, hsa-mir-211, hsa-mir-195, hsa-mir-1260a, hsa-mir-599, hsa-mir-628, hsa-mir-1909, hsa-mir-659, hsa-mir-449c, hsa-mir-21, hsa-mir-184, hsa-mir-190a, hsa-mir-151a, hsa-mir-100, hsa-mir-944, hsa-mir-200c, hsa-mir-1249, hsa-mir-1293, hsa-mir-592, hsa-mir-519b, hsa-mir-193a, hsa-mir-200b, hsa-mir-520a, hsa-mir-126, hsa-mir-300,
hsa-mir-523, hsa-mir-154, hsa-mir-148a, hsa-mir-1299, hsa-mir-19a, hsa-mir-429, hsa-mir-1247, hsa-mir-526b, hsa-mir-379, hsa-mir-376b, hsa-mir-141, hsa-mir-302c, hsa-mir-935, hsa-mir-140, hsa-mir-296, hsa-mir-17, hsa-mir-493, hsa-mir-130b, hsa-mir-20b, hsa-mir-615, hsa-mir-1827, hsa-mir-708, hsa-mir-1246, hsa-mir-612, hsa-let-7e,
hsa-mir-92b, hsa-mir-20a, hsa-mir-504, hsa-mir-143, hsa-mir-641, hsa-mir-640, hsa-mir-501, hsa-mir-302f, hsa-mir-122, hsa-mir-1258, hsa-mir-1245a, hsa-mir-146a, hsa-mir-766, hsa-mir-363, hsa-mir-192, hsa-mir-183, hsa-mir-1273c, hsa-mir-1229, hsa-mir-499b, hsa-mir-16-1, hsa-mir-633, hsa-mir-4306, hsa-mir-3148, hsa-mir-301a, hsa-mir-133b,
hsa-mir-1271, hsa-mir-378g, hsa-mir-520b, hsa-mir-338, hsa-mir-146b, hsa-mir-503, hsa-mir-1303, hsa-mir-199b, hsa-mir-655, hsa-mir-378e, hsa-mir-492, hsa-mir-26b, hsa-mir-544b, hsa-mir-596, hsa-mir-519c, hsa-mir-517c, hsa-mir-1287, hsa-mir-646, hsa-mir-378h, hsa-mir-139, hsa-mir-34c, hsa-mir-197, hsa-mir-561, hsa-mir-532, hsa-mir-548b,
hsa-mir-637, hsa-mir-542, hsa-mir-23b, hsa-mir-582, hsa-let-7d, hsa-mir-181d, hsa-mir-711, hsa-mir-1231, hsa-mir-148b, hsa-mir-518c, hsa-mir-520d, hsa-mir-575, hsa-mir-590, hsa-mir-600, hsa-mir-367, hsa-mir-3940, hsa-mir-328, hsa-mir-377, hsa-mir-489, hsa-let-7c, hsa-mir-409, hsa-mir-185, hsa-mir-96, hsa-mir-652, hsa-mir-340,
hsa-mir-320a, hsa-mir-1179, hsa-mir-668, hsa-mir-608, hsa-mir-136, hsa-mir-33b, hsa-mir-374a, hsa-mir-539, hsa-mir-583, hsa-mir-1228, hsa-mir-1183, hsa-mir-567, hsa-mir-212, hsa-mir-134, hsa-mir-423, hsa-mir-520e, hsa-mir-95, hsa-mir-524, hsa-mir-663b, hsa-mir-510, hsa-mir-216b, hsa-mir-571, hsa-mir-2355, hsa-mir-654, hsa-mir-93,
hsa-mir-378b, hsa-mir-1245b, hsa-mir-624, hsa-mir-519e, hsa-mir-150, hsa-mir-30a, hsa-mir-487a, hsa-mir-518b, hsa-mir-214, hsa-mir-25, hsa-mir-660, hsa-mir-1296, hsa-mir-498, hsa-mir-642a, hsa-mir-572, hsa-mir-186, hsa-mir-372, hsa-mir-15a, hsa-mir-450b, hsa-mir-135b, hsa-mir-595, hsa-mir-421, hsa-mir-378c, hsa-mir-642b, hsa-mir-1234,
hsa-mir-765, hsa-mir-298, hsa-mir-885, hsa-mir-181c, hsa-mir-557, hsa-mir-323b, hsa-mir-147a, hsa-mir-508, hsa-mir-33a, hsa-mir-125a, hsa-mir-302e, hsa-mir-3196, hsa-mir-10a, hsa-let-7i, hsa-mir-103a-2, hsa-mir-564, hsa-mir-494, hsa-mir-151b, hsa-mir-513c, hsa-mir-187, hsa-mir-1471, hsa-mir-31, hsa-mir-23a, hsa-mir-149, hsa-mir-1297,
hsa-mir-370, hsa-mir-422a, hsa-mir-569, hsa-mir-411, hsa-mir-365a, hsa-mir-500b, hsa-mir-658, hsa-mir-4257, hsa-mir-206, hsa-mir-106b, hsa-mir-938, hsa-mir-335, hsa-mir-455, hsa-mir-517a, hsa-mir-3151, hsa-mir-142, hsa-mir-1266, hsa-mir-922, hsa-mir-324, hsa-mir-577, hsa-mir-632, hsa-mir-758, hsa-mir-718, hsa-mir-552, hsa-mir-520c,
hsa-mir-484, hsa-mir-520g, hsa-mir-744, hsa-mir-223, hsa-mir-29a, hsa-mir-1305, hsa-mir-432, hsa-mir-591, hsa-mir-222, hsa-mir-323a, hsa-mir-520h, hsa-mir-132, hsa-mir-589, hsa-mir-205, hsa-mir-506, hsa-mir-488, hsa-mir-629, hsa-mir-760, hsa-mir-605, hsa-mir-490, hsa-mir-30d, hsa-mir-99a, hsa-mir-373, hsa-mir-625, hsa-mir-208a,
hsa-mir-449b, hsa-mir-202, hsa-mir-638, hsa-mir-2861, hsa-mir-1290, hsa-mir-297, hsa-mir-614, hsa-mir-511, hsa-mir-491, hsa-mir-127, hsa-mir-301b, hsa-mir-302a, hsa-mir-15b, hsa-mir-371a, hsa-mir-365b, hsa-mir-621, hsa-mir-431, hsa-mir-3163, hsa-mir-375, hsa-mir-451b, hsa-mir-28, hsa-mir-520f, hsa-mir-1275, hsa-mir-627, hsa-mir-342,
hsa-mir-933, hsa-mir-217, hsa-mir-452, hsa-mir-221, hsa-mir-208b, hsa-mir-410, hsa-mir-647, hsa-mir-198, hsa-mir-610, hsa-mir-384, hsa-mir-603, hsa-mir-145, hsa-mir-18b, hsa-mir-1224, hsa-mir-200a, hsa-mir-32, hsa-mir-1180, hsa-mir-602, hsa-mir-519d, hsa-mir-193b, hsa-mir-99b, hsa-mir-22, hsa-mir-382, hsa-mir-769, hsa-mir-622,
hsa-mir-152, hsa-mir-345, hsa-mir-331, hsa-mir-507, hsa-mir-215, hsa-mir-29c, hsa-mir-30b, hsa-mir-381, hsa-mir-224, hsa-mir-299, hsa-mir-497, hsa-mir-1227, hsa-mir-302d, hsa-mir-182, hsa-mir-1286, hsa-mir-675, hsa-mir-873, hsa-mir-487b, hsa-mir-518f, hsa-mir-502, hsa-mir-942, hsa-mir-657, hsa-mir-30e, hsa-mir-1323, hsa-mir-574,
hsa-mir-671, hsa-mir-545, hsa-mir-326, hsa-mir-125b-2, hsa-mir-551a, hsa-mir-106a, hsa-mir-451a, hsa-mir-648, hsa-mir-635, hsa-mir-98, hsa-mir-362, hsa-mir-378i, hsa-mir-485, hsa-mir-499a, hsa-mir-611, hsa-mir-130a, hsa-mir-518e, hsa-mir-339, hsa-mir-584, hsa-mir-617, hsa-mir-661, hsa-mir-650, hsa-mir-424, hsa-mir-1181, hsa-mir-1236,
hsa-mir-527, hsa-mir-34b, hsa-mir-601, hsa-mir-190b, hsa-mir-767, hsa-mir-10b, hsa-mir-548c, hsa-mir-433, hsa-mir-1256, hsa-mir-188, hsa-mir-3186, hsa-mir-204, hsa-mir-107, hsa-mir-448, hsa-mir-337, hsa-mir-1207, hsa-mir-155, hsa-mir-378a, hsa-mir-598, hsa-mir-425, hsa-mir-27b, hsa-mir-302b, hsa-mir-663a, hsa-mir-2110, hsa-mir-210,
hsa-mir-616, hsa-mir-570, hsa-mir-483, hsa-mir-630, hsa-mir-525, hsa-mir-361, hsa-mir-544a, hsa-mir-522, hsa-mir-137, hsa-mir-325, hsa-mir-147b, hsa-mir-374b, hsa-mir-125b-1, hsa-mir-505, hsa-mir-383, hsa-mir-1915, hsa-mir-513b, hsa-mir-449a, hsa-mir-378f, hsa-mir-636, hsa-mir-330, hsa-mir-376c, hsa-mir-619, hsa-mir-1469, hsa-mir-495,
hsa-mir-369, hsa-mir-1322, hsa-mir-454, hsa-mir-27a, hsa-let-7g, hsa-mir-196b, hsa-mir-662, hsa-mir-593, hsa-mir-500a, hsa-mir-346, hsa-mir-18a, hsa-mir-1301, hsa-mir-191, hsa-mir-216a, hsa-mir-320e, hsa-mir-1202
